Organism: Drosophila melanogaster
Source: Alliance of Genome Resources disease annotations
Evidence codes: IEA electronic annotation

Associated genes (1):
- p53 (p53): implicated via orthology, IEA based on TP63 (Hsa)

Disease: ADULT syndrome
A syndrome that is characterized by light pigmentation with excessive freckling, sparse hair involving the scalp and axilla, lacrimal duct stenosis or atresia, onychodysplasia, hypodontia or early loss of permanent teeth, athelia or hypoplastic nipples, and breast hypoplasia, has material basis in heterozygous mutation in the TP63 gene on chromosome 3q28.
Identifier: DOID:0050601
Synonyms: acro-dermato-ungual-lacrimal-tooth syndrome; pigment anomaly ectrodactyly hypodontia; propping Zerres syndrome
Parent terms: is a tooth agenesis; is a autosomal dominant disease; is a pigmentation disease; is a lacrimal duct obstruction; is a ectodermal dysplasia; is a Malformed Nails; is a Congenital Limb Deformities
